Organism: Homo sapiens
Source: miEAA, miRTarBase mature

microRNAs (1):
- hsa-miR-504-5p

microRNA set: P2RY13
